GO term: unsaturated fatty acid biosynthetic process
Species: Bos taurus
Database: Gene Ontology annotations
Description: The chemical reactions and pathways resulting in the formation of an unsaturated fatty acid, any fatty acid containing one or more double bonds between carbon atoms.
Identifier: GO:0006636
Synonyms: unsaturated fatty acid anabolism; unsaturated fatty acid biosynthesis; unsaturated fatty acid formation; unsaturated fatty acid synthesis
Parent terms: is a fatty acid biosynthetic process; is a unsaturated fatty acid metabolic process
Child terms with annotated genes: prostanoid biosynthetic process (12); lipoxin A4 biosynthetic process (2)
Aspect: biological process
Evidence codes: IBA biological aspect of ancestor; IEA electronic annotation; ISS sequence or structural similarity

Genes annotated directly (2):
- SCD (stearoyl-CoA desaturase): involved in, ISS; IBA; IEA
- SCD5 (stearoyl-CoA desaturase 5): involved in, ISS; IBA; IEA

Genes annotated directly: involved in, IEA (10):
A0A3Q1NDB1, ELOVL2, ELOVL3, ELOVL4, ELOVL5, ELOVL6, ELOVL7, FADS2, FADS2B, FADS3

Further genes annotated to more specific terms (14):
- PTGDS (prostaglandin D2 synthase)
- PRXL2B (peroxiredoxin like 2B)
- PTGES3 (prostaglandin E synthase 3)
- DAGLB (diacylglycerol lipase beta)
- ALOX15 (arachidonate 15-lipoxygenase)
- PTGES (prostaglandin E synthase)
- ALOX15B (arachidonate 15-lipoxygenase type B)
- PTGES2 (prostaglandin E synthase 2)
- CD74 (CD74 molecule)
- PTGS2 (prostaglandin-endoperoxide synthase 2)
- PTGIS (prostaglandin I2 synthase)
- PLA2G4A (phospholipase A2 group IVA)
- TBXAS1 (thromboxane A synthase 1)
- PTGS1 (prostaglandin-endoperoxide synthase 1)
